Organism: Rattus norvegicus
Source: Gene Ontology annotations
Aspect: biological process
Evidence codes: IEA electronic annotation; ISO sequence orthology; ISS sequence or structural similarity

Genes annotated directly (8):
- Abi2 (abl-interactor 2): involved in, ISO
- Atf4 (activating transcription factor 4): involved in, ISS; IEA; ISO
- Cryaa (crystallin, alpha A): acts upstream of or within, ISO
- Crygb (crystallin, gamma B): acts upstream of or within, ISO
- Epha2 (Eph receptor A2): involved in, IEA; ISO
- Prox1 (prospero homeobox 1): involved in, IEA; ISO
- Prox2 (prospero homeobox 2): involved in, IEA
- Tbc1d20 (TBC1 domain family, member 20): acts upstream of or within, ISO

GO term: lens fiber cell morphogenesis
The process in which the structures of a lens fiber cell are generated and organized. This process occurs while the initially relatively unspecialized cell is acquiring the specialized features of a lens fiber cell. A lens fiber cell is any of the elongated, tightly packed cells that make up the bulk of the mature lens in a camera-type eye.
Identifier: GO:0070309
Synonyms: lens fiber cell morphogenesis during differentiation; lens fibre cell morphogenesis
Parent terms: is a cell morphogenesis; part of lens morphogenesis in camera-type eye; part of lens fiber cell development
